# abnormal platelet cell number

Organism: Mus musculus
Source: Mouse Genome Informatics, Mammalian Phenotype annotations of single-gene genotypes
Further genes annotated only to more specific terms: 395

anomaly in the normal numbers of the non-nucleated cells found in the blood and involved in blood coagulation

Genes whose perturbation gives this phenotype (3):
- Ociad1 (OCIA domain containing 1): Ociad1<tm1.1Msin>/Ociad1<+> PMID:30952670
- Vaultrc5 (vault RNA component 5): Vaultrc5<em1.1Vdgl>/Vaultrc5<em1.1Vdgl> PMID:39209555
- Pcbp2 (poly(rC) binding protein 2): Pcbp2<tm1.2Salr>/Pcbp2<+> PMID:26527618

Identifier: MP:0011898
Synonyms: abnormal thrombocyte cell number
Parent terms: is a abnormal platelet morphology; is a abnormal hematopoietic cell number
Child terms with annotated genes: thrombocytopenia (268); thrombocytosis (130)
